# Lung V2 (HLCA)-ann Level 3-EC Arterial

Organism: Homo sapiens
Source: Enrichr library Azimuth 2023
Set type: marker genes of a cell type
Resource: https://azimuth.hubmapconsortium.org/

Genes (9):
- CRIP2 (cysteine rich protein 2)
- A2M (alpha-2-macroglobulin)
- TM4SF1 (transmembrane 4 L six family member 1)
- PECAM1 (platelet and endothelial cell adhesion molecule 1)
- CLEC14A (C-type lectin domain containing 14A)
- CLDN5 (claudin 5)
- SOX17 (SRY-box transcription factor 17)
- GIMAP7 (GTPase, IMAP family member 7)
- IFI27 (interferon alpha inducible protein 27)
